# intersegmental vessel

Organism: Danio rerio
Source: Alliance of Genome Resources curated wild-type expression
Aspect: zebrafish anatomy

Blood vessels that connect the dorsal aorta or the posterior cardinal vein and the dorsal longitudinal anastomotic vessel. They run along the vertical myotomal boundaries.  At early stages these vessels don't have venous or arterial markers.

Genes expressed here (127):
- wu:fj67h05 (wu:fj67h05): (Pharyngula:Prim-5, RNA in situ) PMID:16999953
- ptprb (protein tyrosine phosphatase receptor type b): (Larval:Protruding-mouth, RNA in situ) PMID:23251467; (Hatching:Long-pec, RNA in situ) PMID:23251467
- fmnl3 (formin like 3): (Hatching:Long-pec, RNA in situ) PMID:23072729; (Pharyngula:Prim-5, RNA in situ) PMID:23072729; 1 more
- notchl (notch receptor, like): (Pharyngula:Prim-5, RNA in situ) PMID:35906287
- itgb3b (integrin subunit beta 3b): (Larval:Day 5, RNA in situ) PMID:17626277
- itgav (integrin subunit alpha V): (Larval:Protruding-mouth, RNA in situ) PMID:17626277
- tm4sf1 (transmembrane 4 L six family member 1): (Pharyngula:Prim-15, RNA in situ) PMID:31189101; (Pharyngula:Prim-5, RNA in situ) PMID:31189101
- fgfr1a (fibroblast growth factor receptor 1a): (Pharyngula:Prim-5, RNA in situ) PMID:25200605
- lrp1aa (low density lipoprotein receptor-related protein 1Aa): (Pharyngula:Prim-25, RNA in situ) PMID:22777006
- ptprbl (protein tyrosine phosphatase receptor type B, like): (Hatching:Long-pec, RNA in situ) PMID:23575676; (Pharyngula:Prim-5, RNA in situ) PMID:23575676
- ets1 (ETS proto-oncogene 1, transcription factor): (Pharyngula:Prim-5, RNA in situ) PMID:17125762
- flt4 (fms related receptor tyrosine kinase 4): (Pharyngula:Prim-5, RNA in situ) PMID:18469344; (Pharyngula:Prim-5, RNA in situ) PMID:28500283; 12 more
- rprma (reprimo, TP53 dependent G2 arrest mediator candidate a): (Larval:Protruding-mouth, RNA in situ) PMID:28562620; (Hatching:Long-pec, RNA in situ) PMID:28562620
- kcng4b (potassium voltage-gated channel modifier subfamily G member 4b): (Hatching:Long-pec, RNA in situ) PMID:27729411
- vap (vascular associated protein): (Pharyngula:Prim-5, RNA in situ) PMID:22510405
- kank3 (KN motif and ankyrin repeat domains 3): (Pharyngula:Prim-5, RNA in situ) PMID:22387208
- gata1a (GATA binding protein 1a): (Pharyngula:Prim-5, RNA in situ) PMID:17125762
- aqp8a.1 (aquaporin 8a, tandem duplicate 1): (Pharyngula:Prim-15, RNA in situ) PMID:27264560; (Pharyngula:Prim-25, RNA in situ) PMID:15802528; 7 more
- mmp2 (matrix metallopeptidase 2): (Pharyngula:High-pec, RNA in situ) PMID:11909536; (Pharyngula:Prim-25, RNA in situ) PMID:11909536
- cd248b (CD248 molecule, endosialin b): (Hatching:Long-pec, RNA in situ) PMID:31451113; (Hatching:Pec-fin, RNA in situ) PMID:31451113
- rhocb (ras homolog family member Cb): (Pharyngula:Prim-5, RNA in situ) PMID:26136364
- rprml (reprimo-like): (Larval:Protruding-mouth, RNA in situ) PMID:28562620
- sema4c (sema domain, immunoglobulin domain (Ig), transmembrane domain (TM) and short cytoplasmic domain, (semaphorin) 4C): (Hatching:Long-pec, RNA in situ) PMID:36010604; (Larval:Protruding-mouth, RNA in situ) PMID:36010604
- foxc1b (forkhead box C1b): (Pharyngula:Prim-5, RNA in situ) PMID:19070576
- nrp1b (neuropilin 1b): (Hatching:Long-pec, RNA in situ) PMID:31167777
- cyp1a (cytochrome P450, family 1, subfamily A): (Hatching:Long-pec, RNA in situ) PMID:28817646; (Hatching:Long-pec, RNA in situ) PMID:17961207
- nrarpa (NOTCH regulated ankyrin repeat protein a): (Pharyngula:Prim-5, RNA in situ) PMID:19154719
- dll4 (delta like canonical Notch ligand 4): (Pharyngula:Prim-15, RNA in situ) PMID:20466977; (Pharyngula:Prim-15, RNA in situ) PMID:21521739; 8 more
- tgfbr3 (transforming growth factor, beta receptor III): (Pharyngula:High-pec, RNA in situ) PMID:26174808
- sox7 (SRY-box transcription factor 7): (Pharyngula:Prim-5, RNA in situ) PMID:23520166; (Pharyngula:Prim-5, RNA in situ) PMID:18032732; 3 more
- st3gal4 (ST3 beta-galactoside alpha-2,3-sialyltransferase 4): (Pharyngula:Prim-5, RNA in situ) PMID:25534026
- aqp1a.1 (aquaporin 1 (Colton blood group) a, tandem duplicate 1): (Pharyngula:Prim-5, RNA in situ) PMID:20739606; (Larval:Day 4, immunohistochemistry) PMID:26677259
- epas1b (endothelial PAS domain protein 1b): (Pharyngula:Prim-15, RNA in situ) PMID:16997637; (Hatching:Pec-fin, RNA in situ) PMID:16997637; 3 more
- wu:fc25e04 (wu:fc25e04): (Pharyngula:Prim-5, RNA in situ) PMID:19308258
- notch1b (notch receptor 1b): (Pharyngula:Prim-15, RNA in situ) PMID:20466977; (Pharyngula:Prim-15, RNA in situ) PMID:31429823; 2 more
- nus1 (NUS1 dehydrodolichyl diphosphate synthase subunit): (Pharyngula:Prim-5, RNA in situ) PMID:20813898
- wu:fd56d05 (wu:fd56d05): (Pharyngula:Prim-5, RNA in situ) PMID:19308258
- kdrl (kinase insert domain receptor like): (Pharyngula:Prim-15, RNA in situ) PMID:21521739; (Pharyngula:Prim-5, RNA in situ) PMID:22921365; 36 more
- fabp4a (fatty acid binding protein 4a): (Hatching:Long-pec, RNA in situ) PMID:17480210
- itga9 (integrin subunit alpha 9): (Pharyngula:Prim-15, RNA in situ) PMID:28179432
- she (Src homology 2 domain containing E): (Pharyngula:Prim-5, RNA in situ) PMID:19504456; (Pharyngula:Prim-5, RNA in situ) PMID:24586357
- robo4 (roundabout, axon guidance receptor, homolog 4 (Drosophila)): (Pharyngula:Prim-5, RNA in situ) PMID:21730073
- hapln3 (hyaluronan and proteoglycan link protein 3): (Pharyngula:Prim-15, RNA in situ) PMID:23293587
- sh3gl3b (SH3-domain GRB2-like 3b): (Pharyngula:Prim-5, RNA in situ) PMID:19308258
- hhex (hematopoietically expressed homeobox): (Hatching:Long-pec, RNA in situ) PMID:30006544; (Pharyngula:Prim-25, RNA in situ) PMID:30006544
- gata2a (GATA binding protein 2a): (Pharyngula:Prim-5, RNA in situ) PMID:17125762
- klf2a (KLF transcription factor 2a): (Hatching:Long-pec, RNA in situ) PMID:26506092
- pdgfba (platelet derived growth factor subunit Ba): (Hatching:Long-pec, RNA in situ) PMID:20593033; (Larval:Protruding-mouth, RNA in situ) PMID:20593033
- tagln2 (transgelin 2): (Hatching:Long-pec, RNA in situ) PMID:24306108
- aplnrb (apelin receptor b): (Pharyngula:Prim-15, RNA in situ) PMID:32955436; (Pharyngula:Prim-5, RNA in situ) PMID:32955436
- apln (apelin): (Pharyngula:Prim-5, RNA in situ) PMID:32955436; (Pharyngula:Prim-15, RNA in situ) PMID:32955436
- emilin2b (elastin microfibril interfacer 2b): (Pharyngula:Prim-5, RNA in situ) PMID:18095348
- hlx1 (H2.0 like homeo box 1): (Pharyngula:Prim-5, RNA in situ) PMID:22921365; (Pharyngula:Prim-5, RNA in situ) PMID:31156639; 1 more
- ece1 (endothelin converting enzyme 1): (Pharyngula:Prim-5, RNA in situ) PMID:28109039; (Pharyngula:Prim-25, RNA in situ) PMID:28109039
- rprmb (reprimo, TP53 dependent G2 arrest mediator candidate b): (Hatching:Long-pec, RNA in situ) PMID:28562620; (Larval:Protruding-mouth, RNA in situ) PMID:28562620
- sox18 (SRY-box transcription factor 18): (Pharyngula:Prim-5, RNA in situ) PMID:18094332; (Pharyngula:Prim-5, RNA in situ) PMID:18032732; 3 more
- pak1 (p21 protein (Cdc42/Rac)-activated kinase 1): (Pharyngula:Prim-5, RNA in situ) PMID:24823378; (Hatching:Long-pec, RNA in situ) PMID:24823378
- plxnd1 (plexin D1): (Pharyngula:Prim-5, RNA in situ) PMID:15239959; (Pharyngula:Prim-5, RNA in situ) PMID:17125762; 2 more
- dre-mir-222 (microRNA 222): (Hatching:Long-pec, RNA in situ) PMID:22340502
- her12 (hairy-related 12): (Hatching:Long-pec, RNA in situ) PMID:30760708
- plekhg5a (pleckstrin homology domain containing, family G (with RhoGef domain) member 5a): (Pharyngula:Prim-5, RNA in situ) PMID:18757825
- antxr1c (ANTXR cell adhesion molecule 1c): (Pharyngula:Prim-5, RNA in situ) PMID:19308258
- fgd5a (FYVE, RhoGEF and PH domain containing 5a): (Pharyngula:Prim-5, RNA in situ) PMID:19308258
- ntn4 (netrin 4): (Pharyngula:Prim-15, RNA in situ) PMID:22179604; (Hatching:Long-pec, immunohistochemistry) PMID:22179604; 1 more
- ldb2a (LIM domain binding 2a): (Pharyngula:Prim-5, RNA in situ) PMID:19308258; (Pharyngula:Prim-5, RNA in situ) PMID:9507128
- itga5 (integrin subunit alpha 5): (Pharyngula:Prim-15, RNA in situ) PMID:28179432
- hey2 (hes related family bHLH transcription factor with YRPW motif 2): (Pharyngula:Prim-5, RNA in situ) PMID:18469344
- fli1rs (Fli-1 proto-oncogene, ETS transcription factor-related sequence): (Pharyngula:Prim-5, RNA in situ) PMID:17125762; (Hatching:Long-pec, immunohistochemistry) PMID:23462469
- fmnl2a (formin like 2a): (Pharyngula:Prim-5, RNA in situ) PMID:23072729
- cnn2 (calponin 2): (Pharyngula:Prim-5, RNA in situ) PMID:16317011; (Pharyngula:Prim-15, RNA in situ) PMID:16317011
- fli1 (Fli-1 proto-oncogene, ETS transcription factor): (Hatching:Long-pec, in situ reporter) PMID:29753018; (Pharyngula:Prim-5, RNA in situ) PMID:18295965; 29 more
- igfbp7 (insulin like growth factor binding protein 7): (Pharyngula:Prim-5, RNA in situ) PMID:19542015
- hif1ab (hypoxia inducible factor 1 subunit alpha b): (Hatching:Pec-fin, RNA in situ) PMID:16997637; (Pharyngula:Prim-15, RNA in situ) PMID:16997637
- cald1b (caldesmon 1b): (Hatching:Long-pec, immunohistochemistry) PMID:18980955; (Larval:Day 4, immunohistochemistry) PMID:18980955
- plvapb (plasmalemma vesicle associated protein b): (Pharyngula:Prim-15, RNA in situ) PMID:16999953; (Pharyngula:Prim-5, RNA in situ) PMID:16999953
- atoh8 (atonal bHLH transcription factor 8): (Pharyngula:Prim-5, RNA in situ) PMID:24463812
- lpp (LIM domain containing preferred translocation partner in lipoma): (Pharyngula:Prim-5, RNA in situ) PMID:18582857
- iqgap1 (IQ motif containing GTPase activating protein 1): (Hatching:Long-pec, RNA in situ) PMID:26286209
- rasip1 (Ras interacting protein 1): (Pharyngula:Prim-5, RNA in situ) PMID:23886837
- socs1a (suppressor of cytokine signaling 1a): (Hatching:Long-pec, RNA in situ) PMID:21421851
- dre-mir-221 (microRNA 221): (Hatching:Long-pec, RNA in situ) PMID:22340502
- dre-mir-107 (microRNA 107): (Hatching:Long-pec, RNA in situ) PMID:22340502
- cdh5 (cadherin 5): (Larval:Protruding-mouth, RNA in situ) PMID:19542019; (Hatching:Long-pec, RNA in situ) PMID:16193492; 10 more
- fgfr2 (fibroblast growth factor receptor 2): (Pharyngula:Prim-5, RNA in situ) PMID:25200605
- notch3 (notch receptor 3): (Larval:Protruding-mouth, RNA in situ) PMID:24306108; (Pharyngula:Prim-5, RNA in situ) PMID:18469344
- eng (endoglin): (Pharyngula:Prim-5, RNA in situ) PMID:37264878
- arhgef9b (Cdc42 guanine nucleotide exchange factor 9b): (Pharyngula:Prim-5, RNA in situ) PMID:25584797; (Pharyngula:Prim-15, RNA in situ) PMID:25584797
- esama (endothelial cell adhesion molecule a): (Pharyngula:Prim-5, RNA in situ) PMID:19504456; (Pharyngula:Prim-5, RNA in situ) PMID:28264837; 1 more
- si:dkeyp-97a10.2 (si:dkeyp-97a10.2): (Pharyngula:Prim-5, RNA in situ) PMID:19308258
- birc2 (baculoviral IAP repeat containing 2): (Hatching:Long-pec, RNA in situ) PMID:17934460
- cav1 (caveolin 1): (Hatching:Long-pec, RNA in situ) PMID:17550965
- prox1a (prospero homeobox 1a): (Larval:Day 4, RNA in situ) PMID:16732279; (Hatching:Pec-fin, RNA in situ) PMID:16732279
- tek (TEK tyrosine kinase, endothelial): (Hatching:Long-pec, RNA in situ) PMID:19906867
- kdr (kinase insert domain receptor (a type III receptor tyrosine kinase)): (Pharyngula:Prim-5, RNA in situ) PMID:25056693; (Pharyngula:Prim-5, RNA in situ) PMID:16617120; 2 more
- stab2 (stabilin 2): (Pharyngula:Prim-5, RNA in situ) PMID:19504456
- loxl2a (lysyl oxidase like 2a): (Hatching:Long-pec, RNA in situ) PMID:21835952; (Pharyngula:Prim-5, RNA in situ) PMID:21835952
- rasgrp3 (RAS guanyl releasing protein 3 (calcium and DAG-regulated)): (Pharyngula:Prim-5, RNA in situ) PMID:19308258
- esm1 (endothelial cell specific molecule 1): (Pharyngula:Prim-5, RNA in situ) PMID:35906287
- foxc1a (forkhead box C1a): (Pharyngula:Prim-5, RNA in situ) PMID:19070576
- sfrp5 (secreted frizzled-related protein 5): (Hatching:Long-pec, RNA in situ) PMID:16504595
- etsrp (ETS1-related protein): (Hatching:Long-pec, RNA in situ) PMID:29753018; (Pharyngula:Prim-5, RNA in situ) PMID:16336046; 4 more
- gtpbp1l (GTP binding protein 1, like): (Hatching:Long-pec, RNA in situ) PMID:36551964; (Pharyngula:Prim-15, RNA in situ) PMID:36551964
- agtr2 (angiotensin II receptor, type 2): (Pharyngula:Prim-5, RNA in situ) PMID:19504456
- hspa12b (heat shock protein family A (Hsp70) member 12B): (Pharyngula:Prim-25, RNA in situ) PMID:16968741; (Pharyngula:Prim-5, RNA in situ) PMID:16968741
- etv6 (ETS variant transcription factor 6): (Hatching:Long-pec, RNA in situ) PMID:25281506
- cldn5b (claudin 5b): (Pharyngula:Prim-5, RNA in situ) PMID:28771527; (Pharyngula:Prim-15, RNA in situ) PMID:33323504
- yrk (Yes-related kinase): (Pharyngula:Prim-5, RNA in situ) PMID:19308258; (Pharyngula:Prim-5, RNA in situ) PMID:19504456
- plk2b (polo-like kinase 2b (Drosophila)): (Hatching:Long-pec, RNA in situ) PMID:26004360; (Pharyngula:Prim-5, RNA in situ) PMID:26004360
- vwf (von Willebrand factor): (Adult, immunohistochemistry) PMID:21035359
- flt1 (fms related receptor tyrosine kinase 1): (Pharyngula:Prim-15, RNA in situ) PMID:21521739; (Larval:Protruding-mouth, immunohistochemistry) PMID:18980955
- nr2f1a (nuclear receptor subfamily 2, group F, member 1a): (Pharyngula:Prim-15, RNA in situ) PMID:25157918
- tie1 (tyrosine kinase with immunoglobulin-like and EGF-like domains 1): (Pharyngula:Prim-5, RNA in situ) PMID:16914492; (Pharyngula:Prim-5, RNA in situ) PMID:19864643; 3 more
- cxcr4a (C-X-C motif chemokine receptor 4a): (Pharyngula:Prim-5, RNA in situ) PMID:31156639
- efnb2a (ephrin B2a): (Pharyngula:Prim-5, RNA in situ) PMID:18469344; (Pharyngula:Prim-5, RNA in situ) PMID:17125762; 1 more
- cpn1 (carboxypeptidase N subunit 1): (Pharyngula:Prim-5, RNA in situ) PMID:28500283; (Pharyngula:Prim-15, RNA in situ) PMID:28500283; 1 more
- pdgfrb (platelet-derived growth factor receptor, beta polypeptide): (Larval:Protruding-mouth, RNA in situ) PMID:24306108
- tspan18a (tetraspanin 18a): (Pharyngula:Prim-15, RNA in situ) PMID:32694189
- colec12 (collectin subfamily member 12): (Pharyngula:Prim-5, RNA in situ) PMID:22001438
- arap3 (ArfGAP with RhoGAP domain, ankyrin repeat and PH domain 3): (Hatching:Long-pec, RNA in situ) PMID:24163130; (Pharyngula:Prim-5, RNA in situ) PMID:24163130
- arhgap29a (Rho GTPase activating protein 29a): (Pharyngula:Prim-5, RNA in situ) PMID:19308258
- dlc (deltaC): (Pharyngula:Prim-5, RNA in situ) PMID:25056693
- amotl2a (angiomotin like 2a): (Pharyngula:Prim-25, RNA in situ) PMID:17293535
- unc5b (unc-5 netrin receptor B): (Pharyngula:Prim-5, RNA in situ) PMID:20466982
- dusp5 (dual specificity phosphatase 5): (Pharyngula:Prim-5, RNA in situ) PMID:15802528; (Pharyngula:Prim-25, RNA in situ) PMID:18927432; 1 more
- erg (ETS transcription factor ERG): (Pharyngula:Prim-15, RNA in situ) PMID:19027849
- engl (endoglin, like): (Larval:Protruding-mouth, RNA in situ) PMID:22593212; (Hatching:Long-pec, RNA in situ) PMID:22593212
- elmo1 (engulfment and cell motility 1 (ced-12 homolog, C. elegans)): (Pharyngula:Prim-5, RNA in situ) PMID:20466982

Further genes annotated to more specific terms (4):
- mb (myoglobin)
- klf2b (KLF transcription factor 2b)
- hspg2 (heparan sulfate proteoglycan 2)
- crip2 (cysteine rich protein 2)

Identifier: ZFA:0001285
Synonyms: intersegmental vessels; intersomitic vessels; segmental vessel
Parent terms: is a anatomical entity; is a blood vessel; part of trunk vasculature; part of post-vent vasculature
Child terms with annotated genes: intersegmental vein (5)
